Organism: Homo sapiens
Source: Enrichr library DisGeNET
Set type: genes associated with a disease
Resource: https://www.disgenet.org

Genes (9):
- COL18A1 (collagen type XVIII alpha 1 chain)
- PPARD (peroxisome proliferator activated receptor delta)
- FZD4 (frizzled class receptor 4)
- BCOR (BCL6 corepressor)
- CDKN2A (cyclin dependent kinase inhibitor 2A)
- NDP (norrin cystine knot growth factor NDP)
- CRPPA (CDP-L-ribitol pyrophosphorylase A)
- TGFB2 (transforming growth factor beta 2)
- ATOH7 (atonal bHLH transcription factor 7)

Gene list: Persistent Hyperplastic Primary Vitreous
